TG(20:4(5Z,8Z,11Z,14Z)/20:4(5Z,8Z,11Z,14Z)/22:6(4Z,7Z,10Z,13Z,16Z,19Z))[iso3]
Homo sapiens, Harmonizome dataset HMDB Metabolites of Enzymes

Link: http://www.hmdb.ca/metabolites/HMDB10532
Set type: metabolite
Association: protein-metabolite associations by manual literature curation
Measurement: association by literature curation

Genes (26):
- APOC2 (apolipoprotein C2)
- CEL (carboxyl ester lipase)
- CES1 (carboxylesterase 1)
- DGAT1 (diacylglycerol O-acyltransferase 1)
- DGAT2 (diacylglycerol O-acyltransferase 2)
- GPAT3 (glycerol-3-phosphate acyltransferase 3)
- LIPC (lipase C, hepatic type)
- LIPE (lipase E, hormone sensitive type)
- LIPF (lipase F, gastric type)
- LIPG (lipase G, endothelial type)
- LPL (lipoprotein lipase)
- MGLL (monoglyceride lipase)
- MOGAT1 (monoacylglycerol O-acyltransferase 1)
- MOGAT2 (monoacylglycerol O-acyltransferase 2)
- MOGAT3 (monoacylglycerol O-acyltransferase 3)
- MTTP (microsomal triglyceride transfer protein)
- P4HB (prolyl 4-hydroxylase subunit beta)
- PLB1 (phospholipase B1)
- PLIN4 (perilipin 4)
- PNLIP (pancreatic lipase)
- PNLIPRP1 (pancreatic lipase related protein 1)
- PNLIPRP2 (pancreatic lipase related protein 2 (gene/pseudogene))
- PNLIPRP3 (pancreatic lipase related protein 3)
- PNPLA2 (patatin like domain 2, triacylglycerol lipase)
- PNPLA3 (patatin like domain 3, 1-acylglycerol-3-phosphate O-acyltransferase)
- PNPLA4 (patatin like domain 4, phospholipase and triacylglycerol lipase)
